COG complex
Bos taurus, Gene Ontology annotations

A multisubunit tethering complex of the CATCHR family (complexes associated with tethering containing helical rods) that has a role in tethering vesicles to the Golgi prior to fusion. Composed of 8 subunits COG1-8.

Identifier: GO:0017119
Synonyms: conserved oligomeric Golgi complex; Golgi transport complex
Parent terms: is a vesicle tethering complex; part of Golgi apparatus
Aspect: cellular component
Evidence codes: IBA biological aspect of ancestor; IEA electronic annotation; ISS sequence or structural similarity

Genes annotated directly (9):
- COG1 (component of oligomeric golgi complex 1): part of, IEA
- COG2 (component of oligomeric golgi complex 2): part of, IBA
- COG3 (component of oligomeric golgi complex 3): part of, IBA; IEA
- COG4 (component of oligomeric golgi complex 4): part of, IBA
- COG5 (component of oligomeric golgi complex 5): part of, IEA
- COG6 (component of oligomeric golgi complex 6): part of, IEA; IBA
- COG7 (component of oligomeric golgi complex 7): part of, IEA; ISS; IBA
- COG8 (component of oligomeric golgi complex 8): part of, IEA; IBA
- TMEM115 (transmembrane protein 115): colocalizes with, IEA; ISS
